Compounds and their targets, DGIdb
Organism: Homo sapiens

MK0731: KIF11 (inhibitor; TALC)
SB-743921: KIF11 (inhibitor; TALC, TTD)
ARQ-621: KIF11 (inhibitor; TALC, TdgClinicalTrial)
mab 1-7F9: KIR2DL1 (TTD); KIR2DL2 (TTD); KIR2DL3 (TTD)
LACUTAMAB: KIR2DL2 (TTD); KIR3DL2 (inhibitor; ChEMBL)
TAK-448: KISS1 (TTD); KISS1R (agonist; GuideToPharmacology)
KISSPEPTIN-14: KISS1R (agonist; GuideToPharmacology)
KISSPEPTIN-15: KISS1R (agonist; GuideToPharmacology)
[125I]TYR45-KISSPEPTIN-15: KISS1R (agonist; GuideToPharmacology)
KISSPEPTIN-54: KISS1R (agonist; GuideToPharmacology)
KISSPEPTIN-9: KISS1R (agonist; GuideToPharmacology)
[125I]KISSPEPTIN-10 (HUMAN): KISS1R (agonist; GuideToPharmacology)
[D-TYR-14C]TAK-448: KISS1R (agonist; GuideToPharmacology)
4-FLUOROBENZOYL-FGLRW-NH2: KISS1R (agonist; GuideToPharmacology)
[125I]KISSPEPTIN-54 (HUMAN): KISS1R (agonist; GuideToPharmacology)
[125I]KISSPEPTIN-13 (HUMAN): KISS1R (agonist; GuideToPharmacology)
KISSPEPTIN-13: KISS1R (agonist; GuideToPharmacology)
[125I]KISSPEPTIN-14 (HUMAN): KISS1R (agonist; GuideToPharmacology)
KISSPEPTIN-28: KISS1R (agonist; GuideToPharmacology)
PEPTIDE 234: KISS1R (inhibitor; GuideToPharmacology)
CHMFL-KIT-031: KIT (CIViC)
IDRX-42: KIT (JAX-CKB)
MOTESANIB DIPHOSPHATE: KIT (JAX-CKB)
SEL201: KIT (JAX-CKB)
DCC-3009: KIT (JAX-CKB)
AZD3229: KIT (JAX-CKB)
THE-630: KIT (JAX-CKB)
BPR1J373: KIT (JAX-CKB)
PKF118-310: KIT (JAX-CKB); APC (JAX-CKB)
FF-10101: KIT (JAX-CKB); FLT3 (inhibitor; ChEMBL, JAX-CKB); NRAS (JAX-CKB)
CART-117 cells: KIT (TTD)
CAR-T cells targeting CD117: KIT (TTD)
STEM CELL FACTOR: KIT (agonist; GuideToPharmacology)
BARZOLVOLIMAB: KIT (antibody; GuideToPharmacology)
PLX108-01: KIT (inhibitor; CancerCommons); FLT3 (inhibitor; CancerCommons)
AMG-191: KIT (inhibitor; ChEMBL, TTD)
LABUXTINIB: KIT (inhibitor; GuideToPharmacology)
CHMFL-KIT-8140: KIT (inhibitor; GuideToPharmacology)
PLX5622: KIT (inhibitor; GuideToPharmacology)
COMPOUND 7K [PMID: 23521020]: KIT (inhibitor; GuideToPharmacology); DDR1 (inhibitor; GuideToPharmacology)
